GSD IV, combined hepatic and myopathic
Rattus norvegicus, Rat Genome Database disease ontology annotations

Identifier: DOID:9006915
Synonyms: glycogen storage disease IV, combined hepatic and myopathic
Parent terms: is a glycogen storage disease IV
Evidence codes: ISO sequence orthology

Genes annotated directly (1):
- Gbe1 (1,4-alpha-glucan branching enzyme 1): ISO from ClinVar
